# OLEANOLIC ACID

Organism: Homo sapiens
Source: DSigDB
Evidence: text mining of abstracts

Genes named with it (25):
- PTPN1 (protein tyrosine phosphatase non-receptor type 1): PMID 23357636, 23531458, 23531458, 20964318, 20964318, 24721313
- MTOR (mechanistic target of rapamycin kinase): PMID 22901164, 20027631, 24486850, 22110186, 21246613, 23404993
- HEBP1 (heme binding protein 1): PMID 22339499, 24009841, 24009841, 23489687, 23470335, 23704520
- MMP1 (matrix metallopeptidase 1): PMID 21392079, 23112418, 23112418, 21843618, 23326292, 23763301
- SLC52A2 (solute carrier family 52 member 2): PMID 23639650, 24361521, 23434227, 23948738, 24510383
- IL27 (interleukin 27): PMID 22355716, 21355560, 21355560, 24036218, 24374304, 24968842
- SLC15A1 (solute carrier family 15 member 1): PMID 24422538, 22352697, 22352697, 23339520, 23339520
- CDT1 (chromatin licensing and DNA replication factor 1): PMID 22358098, 22358098, 19653312, 19653312, 22174843, 22174843
- NELFCD (negative elongation factor complex member C/D): PMID 19679109, 22355716, 22260389, 23499868, 24732212
- IL10 (interleukin 10): PMID 24036218, 21922144, 24968842, 24036322, 24732212
- CYCS (cytochrome c, somatic): PMID 22473516, 22678527, 20415421, 22178681, 22824464, 23404993
- STAT3 (signal transducer and activator of transcription 3): PMID 24738052, 24486850, 21922144, 23399665, 22549898
- HMOX1 (heme oxygenase 1): PMID 22339499, 24009841, 23470335, 24393202, 21328610, 21328610
- ABCA1 (ATP binding cassette subfamily A member 1): PMID 24912497, 24824325, 20100471, 22868104, 24813866, 24969879
- CASP3 (caspase 3): PMID 21228726, 22473516, 22359244, 20415421, 24824325, 24291674
- INS (insulin): PMID 20964318, 22860063, 20662697, 24740831, 21254272, 24704288
- IL6 (interleukin 6): PMID 24459190, 20632303, 21801858, 21609313, 22868104, 24036322
- SLC7A1 (solute carrier family 7 member 1): PMID 22321031, 23662024, 24468673, 23548129, 21801858, 22683839
- GPX1 (glutathione peroxidase 1): PMID 23548129, 20684747, 21801858, 23486104, 19782051, 24393047
- ISYNA1 (inositol-3-phosphate synthase 1): PMID 21309592, 22339499, 24012992, 20095565, 23548129, 22868104
- EPHB2 (EPH receptor B2): PMID 22260389, 24824325, 20100471, 21254272, 24969879
- BBS9 (Bardet-Biedl syndrome 9): PMID 21268254, 24558834, 23213728, 23717965, 24143040, 22693900
- POLD4 (DNA polymerase delta 4, accessory subunit): PMID 24824325, 20100471, 21328610, 22824464, 24969879
- CASP9 (caspase 9): PMID 20415421, 24824325, 23326292, 21609313, 20951582
- BCL2 (BCL2 apoptosis regulator): PMID 22473516, 20415421, 21545203, 21325633, 24291674, 24393202
